# Orofaciodigital syndrome 3

Organism: Homo sapiens
Source: Enrichr library Rare Diseases AutoRIF ARCHS4 Predictions
Set type: genes associated with a disease
Resource: https://amp.pharm.mssm.edu/geneshot/

Genes (200):
ACOT11, ADAMTSL3, ADGB, AGBL2, AGO3, AK7, AP4S1, APOBEC4, ASB3, ASPA, ATP9B, C1orf87, C2orf81, C2orf92, C4orf36, CA5A, CC2D2A, CCDC122, CCDC125, CCDC146, CCDC169, CCDC30, CCDC40, CCDC60, CDHR3,
CDHR4, CDKL5, CEP112, CEP126, CFAP100, CFAP157, CFAP206, CFAP221, CFAP263, CFAP43, CFAP44, CFAP45, CFAP46, CFAP52, CFAP57, CFAP65, CFAP69, CFAP70, CFAP74, CFAP91, CHST6, CIBAR2, CLN5, CLXN, CSPG4P12,
CTD-2554C21.2, CYB5R5, DCDC1, DMAC2L, DNAAF1, DNAH10, DNAH11, DNAH12, DNAH2, DNAH3, DNAH5, DNAH6, DNAH7, DNAH9, DNAI1, DNAL1, DNALI1, DRC1, DRC3, DRC7, DRC8, DRC9, DTHD1, DYNAP, ECT2L,
EFCAB12, EFCAB3, EFCAB6, EFHC1, EPB41L4A, EPPIN, FAM216B, FAM221A, FAM227A, FAM228B, FAM241A, FAM47E, FAM81B, FANK1, FBXO15, FHAD1, FRK, FRMPD2, FSIP2, FTO, FYB2, GOLGA2P5, GSTO2, HELB, HNRNPA1P54,
HOATZ, HTN1, HYDIN, IFT172, IFT22, IFT38, IFT81, IL5RA, INO80C, INTU, KCNV1, KIAA1328, KIAA2012, LDLRAD1, LRRC71, LRRC74B, LRTOMT, MBD5, MCF2L2, MEIOC, MIPOL1, MORN3, MPV17L, MYCBPAP, NEK10,
NEK5, NOPCHAP1, NPHP1, NWD1, ODAD1, ODAD2, ODF2L, OLA1P3, OPRD1, PCDHA4, PCDHB1, PDE6A, PGM5P2, PKD1L2, PPIL6, RFX3, RP11-124L9.2, RP11-307A17.2, RP11-455G16.1, RP11-467J12.4, RP5-1000K24.2, RPAP2, RPS6KA5, RSPH1, RSPH10B,
RSPH10B2, RSPH4A, SANBR, SAXO2, SEC14L3, SHISA9, SLC14A2, SNTN, SPAG17, SPAG6, SPATA17, SPATA6, SPATA6L, SPEF2, SRGAP3, STK33, STPG1, TCF23, TCTN1, TCTN2, TEKT2, TEX9, TIGD1, TIPE1, TMEM212,
TMEM213, TMEM232, TMEM67, TOGARAM2, TPPP3, TRIM73, TSPAN19, TTC21A, TTLL9, VWA3B, WTIP, XPNPEP3, YWHAQP5, ZBBX, ZBTB8B, ZDHHC15, ZMYND10, ZNF273, ZNF382, ZNF471, ZNF621, ZNF670-ZNF695, ZNF713, ZNF793, ZNF891
